Organism: Homo sapiens
Source: Harmonizome dataset HPO Gene-Disease Associations
Set type: phenotype
Association: gene-phenotype associations by mapping disease genes to disease phenotypes
Measurement: association by data aggregation

Genes (67):
- ACTG2 (actin gamma 2, smooth muscle)
- AHI1 (Abelson helper integration site 1)
- ANKS6 (ankyrin repeat and sterile alpha motif domain containing 6)
- ARL13B (ARF like GTPase 13B)
- ARL2BP (ARF like GTPase 2 binding protein)
- B9D1 (B9 domain containing 1)
- B9D2 (B9 domain containing 2)
- CC2D2A (coiled-coil and C2 domain containing 2A)
- CCDC39 (coiled-coil domain 39 molecular ruler complex subunit)
- CCDC40 (coiled-coil domain 40 molecular ruler complex subunit)
- CEP290 (centrosomal protein 290)
- CEP41 (centrosomal protein 41)
- CFAP298 (cilia and flagella associated protein 298)
- CFAP53 (cilia and flagella associated protein 53)
- CFC1 (cryptic, EGF-CFC family member 1)
- COL18A1 (collagen type XVIII alpha 1 chain)
- CPLANE1 (ciliogenesis and planar polarity effector complex subunit 1)
- CSPP1 (centrosome and spindle pole associated protein 1)
- DNAAF1 (dynein axonemal assembly factor 1)
- DNAAF11 (dynein axonemal assembly factor 11)
- DNAAF19 (dynein axonemal assembly factor 19)
- DNAAF2 (dynein axonemal assembly factor 2)
- DNAAF3 (dynein axonemal assembly factor 3)
- DNAAF4 (dynein axonemal assembly factor 4)
- DNAAF5 (dynein axonemal assembly factor 5)
- DNAH11 (dynein axonemal heavy chain 11)
- DNAH5 (dynein axonemal heavy chain 5)
- DNAI1 (dynein axonemal intermediate chain 1)
- DNAI2 (dynein axonemal intermediate chain 2)
- DNAL1 (dynein axonemal light chain 1)
- EVC (EvC ciliary complex subunit 1)
- EVC2 (EvC ciliary complex subunit 2)
- GDF1 (growth differentiation factor 1)
- HES7 (hes family bHLH transcription factor 7)
- INPP5E (inositol polyphosphate-5-phosphatase E)
- INVS (inversin)
- LETM1 (leucine zipper and EF-hand containing transmembrane protein 1)
- LMNA (lamin A/C)
- MEGF8 (multiple EGF like domains 8)
- MKS1 (MKS transition zone complex subunit 1)
- NEK8 (NIMA related kinase 8)
- NELFA (negative elongation factor complex member A)
- NODAL (nodal growth differentiation factor)
- NSD2 (nuclear receptor binding SET domain protein 2)
- ODAD1 (outer dynein arm docking complex subunit 1)
- ODAD2 (outer dynein arm docking complex subunit 2)
- OTX2 (orthodenticle homeobox 2)
- PIEZO2 (piezo type mechanosensitive ion channel component 2)
- PQBP1 (polyglutamine binding protein 1)
- PRRX1 (paired related homeobox 1)
- RPGRIP1 (RPGR interacting protein 1)
- RPGRIP1L (RPGRIP1 like)
- SLC19A2 (solute carrier family 19 member 2)
- SPAG1 (sperm associated antigen 1)
- TCTN1 (tectonic family member 1)
- TCTN2 (tectonic family member 2)
- TMEM216 (transmembrane protein 216)
- TMEM231 (transmembrane protein 231)
- TMEM237 (transmembrane protein 237)
- TMEM67 (transmembrane protein 67)
- UBR1 (ubiquitin protein ligase E3 component n-recognin 1)
- WDPCP (WD repeat containing planar cell polarity effector)
- WT1 (WT1 transcription factor)
- ZIC3 (Zic family zinc finger 3)
- ZMPSTE24 (zinc metallopeptidase STE24)
- ZMYND10 (zinc finger MYND-type containing 10)
- ZNF423 (zinc finger protein 423)

Set: situs inversus totalis
A left-right reversal (or mirror reflection) of the anatomical location of the major thoracic and abdominal organs. (Human Phenotype Ontology, HP_0001696)
Link: http://compbio.charite.de/hpoweb/showterm?id=HP:0001696
